Pathway: Crosslinking of collagen fibrils
Species: Rattus norvegicus
Database: Reactome, Enrichment Map gene sets
Identifier: R-RNO-2243919.1
Note: members projected from human orthologs

Genes (10):
Bmp1, Lox, Loxl1, Loxl2, Loxl3, Loxl4, Pcolce, Pxdn, Tll1, Tll2
